microRNA set: sperm head plasma membrane (GO:1990913)
Species: Homo sapiens
Database: miEAA, GO Annotations indirect mature

microRNAs (2):
hsa-miR-26b-5p, hsa-miR-335-5p
